neuron differentiation
Danio rerio, ZFIN single-gene phenotypes, by affected structure or process

The process in which a relatively unspecialized cell acquires specialized features of a neuron.

Identifier: GO:0030182
Parent terms: is a cell differentiation; part of generation of neurons
Child terms with annotated genes: noradrenergic neuron differentiation (1); central nervous system neuron differentiation (65); hair cell differentiation (15); mechanoreceptor differentiation (16); photoreceptor cell differentiation (42); neuron fate commitment (9); neuron development (273); peripheral nervous system neuron differentiation (6); neuroendocrine cell differentiation (1); dopaminergic neuron differentiation (5); GABAergic neuron differentiation (5); glutamatergic neuron differentiation (8)
Aspect: biological process
Further genes annotated only to more specific terms: 317

Genes whose perturbation gives this phenotype (21):
- her2 (hairy-related 2): (premature) TU + MO2-her2 ZDB-PUB-141203-63
- irx1a (iroquois homeobox 1a): (disrupted) WT + MO2-irx1a ZDB-PUB-060210-6; (disrupted) WT + MO3-irx1a ZDB-PUB-060210-6
- rcor1 (REST corepressor 1): (increased process quality) rcor1<sbu54/sbu54>; knu3Tg ZDB-PUB-190714-6
- sox3 (SRY-box transcription factor 3): (disrupted) WT + MO1-sox3 + MO2-sox3 ZDB-PUB-080630-4
- scn8aa (sodium channel, voltage gated, type VIII, alpha subunit a): (process quality) WT + MO1-scn8aa ZDB-PUB-100806-23; (process quality) sb4Tg + MO1-scn8aa ZDB-PUB-100806-23
- satb2 (SATB homeobox 2): (decreased process quality) satb2<svn1/svn1> ZDB-PUB-211022-41
- epas1b (endothelial PAS domain protein 1b): (disrupted) WT + MO1-epas1b ZDB-PUB-110520-12
- birc5a (baculoviral IAP repeat containing 5a): (disrupted) WT + MO1-birc5a ZDB-PUB-110520-12
- alk (ALK receptor tyrosine kinase): (decreased occurrence) WT + MO2-alk + MO3-alk ZDB-PUB-130610-68; (decreased occurrence) WT + MO1-alk ZDB-PUB-130610-68
- alcama (activated leukocyte cell adhesion molecule a): (arrested) WT + MO1-alcama + MO1-tp53 ZDB-PUB-090106-20; (decreased rate) WT + MO1-alcama + MO1-tp53 ZDB-PUB-090106-20; (arrested) s356tTg + MO1-alcama + MO1-tp53 ZDB-PUB-090106-20
- olig2 (oligodendrocyte lineage transcription factor 2): (disrupted) vu12Tg + MO4-olig2 ZDB-PUB-090302-28
- dtx1 (deltex E3 ubiquitin ligase 1): (decreased occurrence) TU + MO1-dtx1 ZDB-PUB-151231-7
- gnl3 (G protein nucleolar 3): (delayed) gnl3<hu3259/hu3259> ZDB-PUB-110524-17
- wdr73 (WD repeat domain 73): (disrupted) WIK + MO1-wdr73 ZDB-PUB-150416-6
- birc5b (baculoviral IAP repeat containing 5b): (disrupted) WT + MO1-birc5b ZDB-PUB-110520-12
- gnl2 (G protein nucleolar 2): (delayed) gnl2<bw41c/bw41c> ZDB-PUB-110524-17; (premature) gnl2<bw41c/bw41c> ZDB-PUB-110524-17
- insm1a (INSM transcriptional repressor 1a): (decreased process quality) ml2Tg + CRISPR1-insm1a ZDB-PUB-170913-4; (decreased process quality) ml2Tg + MO5-insm1a ZDB-PUB-170913-4
- agrn (agrin): (disrupted) knu3Tg + MO2-agrn ZDB-PUB-061205-2
- alcamb (activated leukocyte cell adhesion molecule b): (decreased rate) s356tTg + MO1-alcamb ZDB-PUB-090106-20
- scrt2 (scratch family zinc finger 2): (increased occurrence) WT + MO2-scrt2 ZDB-PUB-130408-9; (increased occurrence) WT + MO2-scrt2 + MO4-tp53 ZDB-PUB-130408-9; (increased occurrence) knu3Tg + MO2-scrt2 ZDB-PUB-130408-9
- med12 (mediator complex subunit 12): (disrupted) med12<m807/m807> ZDB-PUB-061108-27
